Organism: Mus musculus
Source: PathWhiz, Enrichment Map gene sets
Note: members projected from human orthologs

Genes (14):
- Acaa2 (acetyl-CoA acyltransferase 2)
- Acadl (acyl-Coenzyme A dehydrogenase, long-chain)
- Acadm (acyl-Coenzyme A dehydrogenase, medium chain)
- Acads (acyl-Coenzyme A dehydrogenase, short chain)
- Acadsb (acyl-Coenzyme A dehydrogenase, short/branched chain)
- Acadvl (acyl-Coenzyme A dehydrogenase, very long chain)
- Acat1 (acetyl-Coenzyme A acetyltransferase 1)
- Acsl1 (acyl-CoA synthetase long-chain family member 1)
- Cpt1a (carnitine palmitoyltransferase 1a, liver)
- Cpt2 (carnitine palmitoyltransferase 2)
- Echs1 (enoyl Coenzyme A hydratase, short chain, 1, mitochondrial)
- Gcdh (glutaryl-Coenzyme A dehydrogenase)
- Hadha (hydroxyacyl-CoA dehydrogenase trifunctional multienzyme complex subunit alpha)
- Hadhb (hydroxyacyl-CoA dehydrogenase trifunctional multienzyme complex subunit beta)

Pathway: Medium Chain Acyl-CoA Dehydrogenase Deficiency (MCAD)
Identifier: PW000518
